Organism: Rattus norvegicus
Source: Gene Ontology annotations
Aspect: biological process
Evidence codes: IEA electronic annotation; ISO sequence orthology

Genes annotated directly (1):
- Slco2b1 (solute carrier organic anion transporter family, member 2b1): acts upstream of or within, ISO

Genes annotated directly: involved in, IEA (8):
Ankrd27, Ap3d1, Hspa9, Nup160, Slc30a2, Slc30a6, Vti1a, Xpot

Further genes annotated to more specific terms (10):
Arc, Ephb2, Gja3, Gja8, Gjb2, Gjb4, Gjb6, Map3k8, Mip, Peg10

GO term: intercellular transport
The movement of substances between cells.
Identifier: GO:0010496
Parent terms: is a transport
Child terms with annotated genes: vesicle-mediated intercellular transport (3); gap junction-mediated intercellular transport (7)
